# TWIST2 (twist family bHLH transcription factor 2)

Organism: Homo sapiens
Source: ChEA3 tissue library, innate immunity
Content: genes co-expressed with the factor in samples of this tissue

Co-expressed genes (300):
LHX8, CCKAR, DPT, HSPB6, PCSK9, PSG1, ASPN, PAX9, ISLR, CYP39A1, CPXM2, PCOLCE, PAMR1, XG, LCE2A, CCL11, SVEP1, FBN2, FMOD, F10, PDGFRA, PODN, PRRX1, DCN, ABI3BP,
COL6A6, HSPB2, FOXF2, FGF5, PSG9, HAND2, OMD, FST, PTGFR, NLRP10, MFAP4, PDGFRB, PSG10P, OR10A6, FBLN1, CD248, MXRA8, LURAP1L, COL16A1, DDR2, PSG5, PCDHGA12, CYS1, ADAM33, SOD3,
THY1, ITGA8, GALNT5, PRELP, CAVIN1, IL13RA2, LRRN4CL, PERP, SSTR1, FAP, EHD2, C1R, SH2D5, TGFBR3, GPC3, GAS1, ANGPTL2, SLIT3, HSPB2-C11orf52, COL15A1, SGCD, RECK, F2R, SERPINE2, JCAD,
GLT8D2, VASN, SUGCT, NTN4, GREM1, KDELR3, CLMP, THSD4, MMP2, EFEMP2, ITGBL1, SH3D19, GSTM5, PSG8, PCDHGA4, PRRX2, GLIS1, HSPG2, MME, FBN1, PAGE5, LAYN, BGN, PSG7, HRCT1,
CREB3L1, SLC1A1, GALNT16, CST1, PARVA, RP11-114M1.3, OR7E12P, MEOX2, BMPER, LOXL1, CXCL12, AOX1, CLGN, SRPX, CMKLR2, RAB3B, KRTAP1-5, F2RL2, ACKR4, COL10A1, FAM114A1, SLC66A1LP, PRKG1, RASGRF2, GNG11,
TBX2, COL6A1, CAV1, CCDC80, LAMA4, CAMK2N1, FGF7, PCDHGA2, DLC1, CPZ, SCARA3, FAM86GP, PLA2G3, MKX, EVA1A, TRAM2, FAM162B, SH2D4A, MXRA5, ADAMTS5, BARX1, SCARF2, BX842568.1, INSRR, GPX8,
OLFML2A, MYLK, ATP8B1, MGARP, FNDC1, HOXA2, COL6A3, DSEL, STEAP2, LPAR1, CTHRC1, SNED1, C1S, CYBRD1, KANK2, GPR176, C1QTNF5, RP5-878I13.2, COX7A1, RAB27B, ADRA1B, LAMB1, SYDE1, CNTN3, SLC38A4,
COL12A1, ZCCHC24, RSPO1, PDE5A, PGF, CEACAMP7, CCN1, PGRMC1, PTGIS, OR10Y1P, RASL12, CCBE1, PCDHGA11, P3H3, CCN4, AJUBA, AC004231.7, MRGPRF, FAM180A, FOXL1, MAMSTR, GLIS2, PXDN, FOXD1, GNG12,
ARSJ, TMEM98, ARHGAP23, SFRP1, TGFB1I1, FOXC1, MFAP2, SYNC, LMO7, AC009237.17, AC009238.7, MFGE8, ADH1B, RRAS2, PCDHGB5, COPZ2, LRP11, LTBP2, ADAMTS12, RHOD, LOXL4, PTGER1, SLC16A2, LGR5, NIPAL3,
SHISAL1, FRMD6, PPL, AC011295.1, IGFBP4, TNFRSF11B, TNS2, SLC2A12, NPR2, TEAD3, SLC7A14, SEMA5A, LTBP1, KCNU1, MYO1D, LAMC1, IGF2, PKD2, MAB21L1, ADRA1D, CLDN11, EGFR, PTPN14, PTH1R, SYT7,
FYCO1, SDC1, EHBP1, BNC1, APCDD1, LPIN1, CCND1, AXL, OMG, PDGFD, MTATP6P16, PGRMC2, SP5, LRRC15, GDF5, FHL2, OSMR, CDC42EP5, FBLN5, PRSS23, RPS26P30, RDH10, MSRB3, AEBP1, VEGFC,
CFL2, IL34, STXBP6, IL6ST, FASN, ALDH1L2, OR7E154P, TPBG, CNTNAP1, SERPINH1, ITGB1, LOX, FADS2, PRUNE2, DSTN, RAB11FIP5, SNTB2, SLC16A11, ADGRA2, BMP4, SPMIP9, B3GNT9, CDC14B, CABCOCO1, MYL9
